GO term: modification of postsynaptic actin cytoskeleton
Species: Bos taurus
Database: Gene Ontology annotations
Description: Any process that modifies the structure of a postsynaptic actin cytoskeleton.
Identifier: GO:0098885
Synonyms: postsynaptic actin cytoskeleton remodelling
Parent terms: is a modification of postsynaptic structure
Aspect: biological process
Evidence codes: IEA electronic annotation

Genes annotated directly: involved in, IEA (4):
WASF3, SPTB, PFN2, DIXDC1
